Gene set: SNRNP200
Species: Homo sapiens
Database: Enrichr library BioPlex 2017
Set type: proteins that physically interact with the named protein or belong to its complex
Resource: http://bioplex.hms.harvard.edu/

Genes (21):
AAR2, CD2BP2, CDH5, DDX23, EAPP, ECD, GCFC2, GPBP1L1, GPR156, KIAA1143, PRPF19, PRPF3, PRPF4, SNRNP40, SNRPE, SNRPF, SNRPG, SNRPN, TSSC4, USB1, ZBTB46
